abnormal digestion
Mus musculus, Mouse Genome Informatics, Mammalian Phenotype annotations of single-gene genotypes

any anomaly of the physical, chemical, and biochemical processes carried out by multicellular organisms to break down ingested nutrients into components that may be easily absorbed and directed into metabolism

Identifier: MP:0001664
Synonyms: abnormal digestive function
Parent terms: is a abnormal digestive system physiology
Child terms with annotated genes: abnormal digestive secretion (33); abnormal intestinal absorption (59)

Genes whose perturbation gives this phenotype (13):
- Alpl (alkaline phosphatase, liver/bone/kidney): Alpl<tm1Jlm>/Alpl<tm1Jlm> PMID:9056646
- Dgat1 (diacylglycerol O-acyltransferase 1): Dgat1<tm1Ryyo>/Dgat1<tm1Ryyo> PMID:19732742
- Enam (enamelin): Enam<abte>/Enam<+> PMID:22813216
- Ercc5 (excision repair cross-complementing rodent repair deficiency, complementation group 5): Ercc5<tm1Shm>/Ercc5<tm1Shm> PMID:10022922
- Ffar3 (free fatty acid receptor 3): Ffar3<tm1Reh>/Ffar3<tm1Reh> PMID:18931303
- Fzd4 (frizzled class receptor 4): Fzd4<tm1Nat>/Fzd4<tm1Nat> PMID:11425903
- Gfra1 (glial cell line derived neurotrophic factor family receptor alpha 1): Gfra1<tm1Bjh>/Gfra1<tm1Bjh> PMID:10682708
- Gpr39 (G protein-coupled receptor 39): Gpr39<tm1Lex>/Gpr39<tm1Lex> PMID:17030183
- Mgat2 (mannoside acetylglucosaminyltransferase 2): Mgat2<tm1.1Jxm>/Mgat2<tm1.1Jxm> PMID:11805078
- Nos1 (nitric oxide synthase 1, neuronal): Nos1<tm1Plh>/Nos1<tm1Plh> PMID:10982771
- Nos2 (nitric oxide synthase 2, inducible): Nos2<tm1Mrl>/Nos2<tm1Mrl> PMID:12646421
- Ptprc (protein tyrosine phosphatase receptor type C): Ptprc<tm1Weis>/Ptprc<tm1Weis> PMID:11163182
- Trpm7 (transient receptor potential cation channel, subfamily M, member 7): Trpm7<tm1Agry>/Trpm7<+> PMID:21045827

Further genes annotated to more specific terms (89):
Foxq1, Nil, Pnliprp2, Trim50, Chrm5, Cpe, Slc23a1, Slc9a2, Gcnt3, Cyp2c70, Hoxa5, Slc26a9, Hsd17b4, Abca1, Npc1l1, Sgk3, Hrh2, Tm6sf2, Clic5, Drd2, Hsd3b7, Ddi2, Gy, Pigr, Tff2,
Prkg2, Slc10a2, Cckar, Pitpna, Sytl2, Cyp8b1, Muc2, Pex1, Ezr, Chrm3, Slc34a3, Mogat2, Atp4a, Akp3, Cyp2a12, Rbp2, Nr0b2, Tfrc, Gast, Cyp27a1, Fgfr2, Cd36, Pla2g1b, Cyp7a1, Slc2a8,
Slc9a4, Rab8a, Jchain, Slc43a2, Ptgs1, Plagl2, Trp73, Slc30a7, Abcb4, Lima1, Foxl1, Sst, Slc4a2, Kcne2, C3, Vdr, 2010003K11Rik, Soat2, Cel, Lasp1, Fcer2a, Il18, Slc15a1, Pnlip, Mlxipl,
Mrap2, Muc1, Kcnq1, Phex, Slc44a4, P2ry4, Clock, Sar1b, Egfr, Treh, Guca2b, Tmprss6, Krt8, Slc19a3
